# positive regulation of leukocyte tethering or rolling

Organism: Macaca mulatta
Source: Gene Ontology annotations
Aspect: biological process
Evidence codes: IEA electronic annotation

Any process that activates or increases the frequency, rate or extent of leukocyte tethering or rolling.

Genes annotated directly: involved in, IEA (5):
GCNT1, ST3GAL4, SELP, SELE, CHST2

Identifier: GO:1903238
Synonyms: up regulation of leukocyte tethering or rolling; up-regulation of leukocyte tethering or rolling; upregulation of leukocyte tethering or rolling
Parent terms: is a regulation of leukocyte tethering or rolling; is a positive regulation of leukocyte adhesion to vascular endothelial cell
Regulates: positively regulates leukocyte tethering or rolling
